Organism: Mus musculus
Source: miEAA, miRWalk GO mature

microRNAs (1):
- mmu-miR-467b-5p

microRNA set: GO0034372 very low density lipoprotein particle remodeling
